Kinase: OXSR1 (oxidative stress responsive kinase 1)
Organism: Homo sapiens
Source: KEA3, prePPI library
Content: binding partners predicted by PrePPI

Interacting proteins (518):
VCP EPHA1 UBA6 HIF1A SLC12A1 PALS1 ALS2 RELL1 FTSJ1 CSNK2A2 SGK3 PAK6 MARK3 HSPA4 SIK3 WNK4 NEK11 NEK8 TNIK CUL3 TRIB2 PRKCH STAT1 MAP3K20 PKN1
SHC1 IRAK2 PSKH1 YWHAG AKT1 RELL2 ANKRD10 PIK3CA MAP3K4 STK38 IRAK4 MTF1 CDK10 PRKAA1 HIPK1 JAK2 ANP32A MAP3K5 MAP3K10 ROCK2 TRIB1 RPS6KA4 JUN MKNK1 ANKRD28
GUCY2C CUL1 MAPK14 PRKD1 MAP3K19 CSNK1G2 MAST4 DCLK2 BRAF ADNP API5 MAPK7 PHKG2 RIOK1 MAP3K7 NEK7 RPS6KA5 CDC37 MAPK9 CLK2 RPL17 STK38L HDAC1 RYK DAPK3
TSSK2 NEK5 MAPK3 NEK1 PPP1R15B STK36 SIK1 GSK3B PAK1 DDR2 PSKH2 FYN TARS1 ADAM9 ULK4 WNK3 STK35 LIMK2 STRADB NKTR PTPN11 DIPK2A ACVR1 MAPK12 SUMO2
BUB1B PRKCD AIFM1 BMPR1A CAMK2D CLK1 NEK10 PBK PIM1 STX3 MAPRE1 MAP4K2 POTEF TAOK3 PTK2 EGFR HIPK3 PRKACA BCL2L1 DYRK1A IRAK1 MAP3K21 NUAK1 CDK18 ERCC3
STK17A MAPK15 BMPR1B WEE1 STK32A PLK1 EIF2AK1 MLKL CDK13 IRS2 LIMK1 PRKG1 GRK4 SIK2 CAPRIN1 NEK6 DENND5A SLFN5 AKT3 PRKACB BRCA1 BMX YWHAQ STK39 IKBKB
MAPK6 MAST3 FER CDK9 BCR CREB1 MAPK8 CRKL TLK1 PHKG1 CDK7 NTRK1 KALRN EP300 RAPGEF2 MAP3K14 MARS1 ANKRD37 OXR1 CAMKK1 BMPR2 ARAF CDK12 MAP4K1 CAB39L
NFKBIZ BRSK2 PIK3R4 UHMK1 MAP2K7 CAMK1D MAP2K1 MAPK1 ABL2 PRKD3 MYLK CILK1 ABI1 OARD1 MAP2K5 MAPK11 DYRK2 STK11 PDPK1 CRK CDKL3 ESYT2 TGFBR1 TESK1 GABPB1
PIM3 CHEK2 TBK1 CDK2 CDC42BPB TESK2 PRKAR2A MKNK2 RPS6KC1 STRADA PAK5 RIPK1 SQSTM1 USP15 TOR1AIP1 AAK1 RAF1 MAP4K5 PSEN1 EIF2AK3 SPEG TAOK1 GRK5 PRP4K SMURF1
ITK ELAVL1 PRDX1 GAK PLK4 CDC5L CDK11B MAP4K4 DAPK2 PRKDC TTK PLK2 NRK OTUD4 CCNA2 PPP1R12A CAMK4 EIF2AK2 ROCK1 EZR MAP2K3 LARP4 HIPK2 NIM1K VRK3
SLC12A6 PDIK1L PRKACG PRKCQ MAP3K12 MAST2 STK17B MARK1 MINK1 SLC8A1 MAP4K3 RPS6KA6 TGFBR2 SRPK2 CSK PRKCZ STK4 DCLK1 LRRK2 VRK2 MAPKAPK5 ROR1 PRKCE AURKC ERBB4
MAP3K8 SCYL3 OXSR1 RELT YWHAZ LATS2 YWHAH TP53BP2 CHEK1 CCNB1 IBTK FEM1C TFG MYLK3 CDK6 PRKAA2 SYK WNK2 ANKMY2 CAMK1 TSSK1B PRKD2 TRIM37 PTK2B CAMK2G
CTR9 DHX9 DYRK1B EPHA4 CDK5 PAK3 PLEKHA1 NUS1 STAT3 CSNK1E TASOR2 PXK NEK2 SCYL2 PRKX NRBP1 NFKB1 VRK1 RPS6KB1 MARK4 STK31 RPS6KA3 JAK1 CAB39 RIPK3
ANP32B TRAF6 TLK2 CSNK2A1 TXNIP LRRK1 PAK4 GNB1 ABL1 MAP3K1 ANKRD50 STK25 CDC42BPG STK32B CCND1 GRK1 COG7 PKN2 FGFR2 CDK16 STK40 APP TSSK4 SIRT1 RPS6KA2
MAPK13 NUAK2 STK32C SNRK TRIM28 STK3 PXN THUMPD1 YWHAB ACVR1C NRARP ACVR1B NEK9 CDKL2 RNASEH2C NF2 PKN3 CAMKK2 CCND2 TRIB3 YES1 GRK7 KIDINS220 PRKCA DAPK1
SUMO1 ULK2 IKBKE ULK1 USP5 CDK4 SNW1 KIT CCNT1 LYPLA1 SGK2 NPM1 NEK3 LATS1 GRK2 SYNCRIP USP7 CDK14 CSNK1A1 UBR2 MAK ACAD10 RELA ROS1 ZDHHC17
BAG6 PRKG2 EPHA2 PDPK2P HACE1 CSNK1D RHOA ACAP2 CSNK1G3 STK24 PXDN CDK1 MARK2 SRPK1 BTG1 STK26 LYN COPB1 OTUD7B SRC HSPA5 HECTD1 PLAA CDC7 NFKBIA
CLK3 ADSL ANKRD17 ANKIB1 RPS6KA1 TSSK6 WDR20 MAP3K2 CDK11A MELK HSP90AB1 PTK7 SGK1 PNCK TRIO NRBP2 MAPKAPK2 NLK PTK6 PLS3 SLK INSR AURKA DCLK3 RBM27
NBN MAP2K2 CDC42BPA PLK3 HMGXB4 RIOK3 MAP3K6 CDK20 AKT2 TAB2 PRKY CSNK1G1 MYLK2 PRKCB CDKL1 CTNNB1 MASTL PIM2 TNK2 CASK GLS RPS6KB2 GRB2 IGF1R SLC12A2
PPP1R2 GSK3A ACOT9 PRKCI MAP3K3 ATM CDK8 MAST1 NEK4 SFN PPP2CB MAP3K11 CLK4 RAD23B PFKP FAF1 KRAS ILK IRS1 WNK1 MAP2K4 CDK17 APTX LMTK2 AURKB
CCNC RUNX1T1 FRK PKMYT1 MAD2L1 CIT YWHAE PAK2 BTF3L4 GRK6 ASAP1 SOD2 SCYL1 RIPK2 MAPK4 LMTK1 CHUK MAP3K13
